ZNF721 (zinc finger protein 721)
Homo sapiens, ChEA3 tissue library, pancreas

Content: genes co-expressed with the factor in samples of this tissue

Co-expressed genes (300):
ZNF708, SLC9C1, RP11-420A21.1, ICE1, RP4-814D15.1, CYCSP38, RP11-10G15.4, CYCSP23, MTND1P32, WDR17, RP11-203L2.3, PDE7B, ZNF91, LARP1P1, RP11-539G18.1, TTC23L, QRSL1P3, RP13-346H10.2, FCF1P5, PALM2AKAP2, CCDC172, PTTG1P1, YBX1P3, BTBD10P2, RNASE8,
MTCYBP14, RP11-30L15.4, MTND2P32, RP11-58A17.2, ZNF728, ST13P10, BNIP3P25, CTB-50E14.5, RP11-361A23.2, CTC-250P20.1, RP11-317B3.2, HNRNPA1P24, MAGOH2P, RP1-319M7.2, PIGPP2, SLC25A6P3, ZNF43, UBE2CP1, HIGD1AP14, PIGPP3, GPATCH11P1, ZNF737, RP11-813P10.2, MSTN, RP11-58H15.3,
SF3A3P1, RP11-225N10.3, SLC25A15P2, RP11-1082L8.1, SPHAR, RP11-57B24.2, RP11-162I7.2, RP11-32B5.2, RP11-791G16.4, RP11-760D2.4, DICER1, BEND3P2, RP11-101E19.8, ZNF736P5Y, RP11-10F11.2, RPL23AP50, RP11-182N22.7, RP5-1053E7.3, RP5-837M10.1, ZNF736P6Y, ZNF678, NIFKP2, RPS26P3, ZNF735, RP3-472M2.2,
RP11-293D9.2, RP11-341D18.6, RPL23AP78, RP11-340I6.6, RGPD4, IL2, RP11-47G4.1, RPL21P129, CTD-2119L1.1, AC013429.4, STPG2, CHCHD3P3, ZFRP1, RP11-175B9.3, RPL21P43, ADH5P3, CNOT7P2, BMS1P17, SEPTIN7P1, PRELID3BP10, FAM8A3P, ZNF725P, RPL21P75, TMED11P, RP11-665C16.1,
CTB-1I21.2, RP11-204C16.4, RPL21P47, RFX6, KLHL2P1, RP11-88E18.1, ADH5P2, RP11-953B20.2, METTL15P3, ST13P16, RP11-274J15.2, MTND4P16, RPL21P109, CTB-88F18.2, CLIC1P1, ADGRE4P, OR10AE1P, CTD-2272G21.2, RP3-399J4.1, AC002519.6, ATP5PBP1, RP4-607J2.1, RP5-1021I20.4, RC3H1, TRDMT1,
MAPK6P2, RP11-73M18.11, HNRNPA1P7, ST13P15, ZNF141, ST13P21, RAP1AP, NPM1P32, RP11-81H14.3, ZNF679, OTULIN, PRDM5, RP1-281H8.3, CTD-2015H6.2, RP11-557F20.2, CTAGE15, RP1-102G20.4, RP11-136C24.1, RP11-569A2.2, FAM220BP, RP11-372K20.1, RCOR3, ELK2BP, FKBP4P6, CTD-2122P11.1,
CCNT2, RP11-214J9.1, RP4-792G4.3, RP11-629O4.1, IPO7P1, NPM1P27, AL356289.1, RP11-117N2.2, RP1-101G11.2, XXBAC-B562F10.12, PCDHGC5, RP11-959F10.5, RPS4XP18, CTD-3018O17.6, SMARCE1P2, VPS26AP1, RPL7P25, PDLIM1P1, TPT1P14, CTD-2571L23.9, ZNF461, TLK1P1, HNRNPA1P66, RP3-509I19.1, RP11-56H16.1,
CTD-2116N17.1, VDAC2P1, ZNF595, AC027612.1, EGFEM1P, RP5-933K21.2, RPL23AP73, RP11-62E14.2, YWHAZP7, ADAM7, HERC2P10, BTBD10P1, RAP1BP3, GAPDHP76, RPS27AP2, SLC2A3P4, RP11-760D2.13, RP3-355L5.3, RP11-432B6.3, RP11-454P7.1, ACSM6, RPL23AP18, RPL21P110, ZNF479, HNRNPA1P57,
USH2A, GDI2P1, POM121L14P, RP11-11C20.1, RP11-430C7.2, ZNF568, RALGAPA1, ENPP7P12, RP11-423F24.3, CTD-2285G11.1, EEF1A1P5, CDC42P5, RPL21P106, NLRP9, RP11-444J21.2, CDC42P2, NFYAP1, RP11-365D23.4, GLULP4, RP11-573M3.3, CHIC1, THAP12P9, RPL21P103, POU4F2, ST13P13,
KRASP1, AC010412.1, AC022405.1, RPL21P136, SPATA2P1, RP11-177C12.4, RPL29P33, RP11-112N19.1, EFCAB10, POTEJ, HNRNPCP10, RPL21P66, HDAC1P2, ADH5P4, RP11-129H15.4, RP11-325E14.2, ZNF676, NCOA2, NPM1P10, RPL7P45, RBMXP1, SLC10A1, RELCH, HSPD1P8, RPL21P71,
AC002069.6, AC007318.5, RP11-536C10.12, RPS6P22, RP11-19G24.1, CHD9, PDSS2, PDXDC2P, AC092835.2, PTPN4, CTAGE14P, RP11-56B16.1, CHCHD3P1, HCRTR1, MCL1, RPL21P134, MORF4L1P5, RP11-355K23B.1, TOMM20P1, RPS4XP10, BCLAF1P2, NYAP2, RP11-244H3.4, RPL23AP31, ST13P19,
EEF1A1P29, RP11-136C24.3, SPATA31G1, TFAMP1, RP11-536C10.1, ZNF782, RP3-509L4.3, RPL23AP95, RP11-73B8.1, TNPO1P3, RPL23AP52, RPL29P22, ST13P20, ANKRD17, UBN2, KRT8P25, RPS3AP22, RPL7P58, KRT8P28, CEP95, RP11-262D11.2, FTH1P20, RP11-69M1.3, ZNF799, RNF19A
